GINSENOSIDE RB1
Homo sapiens, Probes & Drugs

Targets (4):
- PRKAB1 (protein kinase AMP-activated non-catalytic subunit beta 1): biochemical pActivity 7.78
- PRKAG1 (protein kinase AMP-activated non-catalytic subunit gamma 1): biochemical pActivity 7.78
- SLCO1B3 (solute carrier organic anion transporter family member 1B3): inhibitor
- PRKAA2 (protein kinase AMP-activated catalytic subunit alpha 2): biochemical pActivity 7.78
